Cocos nucifera: curated Gene Ontology annotations
Source: UniProt-GOA
Evidence codes: IDA direct assay; IEP expression pattern

extracellular region (cellular component, GO:0005576)
- P86707 (Antimicrobial peptide 3): located in, IDA PMID:19111587
- P86705 (Antimicrobial peptide 1): located in, IDA PMID:19111587
- P86706 (Antimicrobial peptide 2): located in, IDA PMID:19111587

extraorganismal space (cellular component, GO:0043245)
- COS-1 (Cocosin 1): located in, IDA; located in, IDA PMID:28712292; located in, IDA PMID:29096167

nutrient reservoir activity (molecular function, GO:0045735)
- COS-1: enables, IDA; enables, IDA PMID:28712292; enables, IDA PMID:29096167

defense response to Gram-negative bacterium (biological process, GO:0050829)
- P86707: involved in, IDA PMID:19111587
- P86705: involved in, IDA PMID:19111587
- P86706: involved in, IDA PMID:19111587

defense response to Gram-positive bacterium (biological process, GO:0050830)
- P86707: involved in, IDA PMID:19111587
- P86705: involved in, IDA PMID:19111587
- P86706: involved in, IDA PMID:19111587

seed development (biological process, GO:0048316)
- COS-1: involved in, IEP PMID:28712292; involved in, IEP PMID:29096167

seed maturation (biological process, GO:0010431)
- COS-1: involved in, IEP; involved in, IEP PMID:28712292; involved in, IEP PMID:29096167
